Organism: Homo sapiens
Source: miEAA, GO Annotations mature

microRNAs (2):
hsa-let-7b-5p hsa-miR-17-5p

microRNA set: negative regulation of cysteine-type endopeptidase activity involved in apoptotic process (GO:0043154)
